Organism: Rattus norvegicus
Source: miEAA, miRWalk GO mature

microRNAs (12):
- rno-miR-23b-3p
- rno-miR-1-3p
- rno-miR-16-5p
- rno-let-7a-5p
- rno-miR-30b-5p
- rno-miR-18a-5p
- rno-miR-30e-5p
- rno-miR-30a-5p
- rno-miR-15b-5p
- rno-miR-30c-5p
- rno-miR-145-5p
- rno-miR-30d-5p

microRNA set: GO0001836 release of cytochrome c from mitochondria
